Organism: Nakaseomyces glabratus CBS 138
Source: Gene Ontology annotations
Aspect: biological process
Evidence codes: IEA electronic annotation

Genes annotated directly: acts upstream of or within, IEA (4):
CAGL0E00473g, CAGL0G08129g, CAGL0J05500g, MSH2

Further genes annotated to more specific terms (2):
- CAGL0G08470g
- CAGL0K06941g

GO term: maintenance of DNA repeat elements
Any process involved in sustaining the fidelity and copy number of DNA repeat elements.
Identifier: GO:0043570
Parent terms: is a DNA metabolic process; is a chromosome organization
Child terms with annotated genes: maintenance of rDNA (2)
